class I DNA-(apurinic or apyrimidinic site) endonuclease activity (GO:0140078)
Mus musculus, miEAA, GO Annotations indirect mature

microRNAs (18):
mmu-miR-1942, mmu-miR-297a-5p, mmu-miR-297b-5p, mmu-miR-297c-5p, mmu-miR-329-3p, mmu-miR-343, mmu-miR-3473c, mmu-miR-362-3p, mmu-miR-466b-5p, mmu-miR-466c-5p, mmu-miR-466f-3p, mmu-miR-466i-3p, mmu-miR-466o-5p, mmu-miR-466q, mmu-miR-467f, mmu-miR-511-3p, mmu-miR-669c-3p, mmu-miR-6908-3p
